Organism: Homo sapiens
Source: Harmonizome dataset COMPARTMENTS Text-mining Protein Localization Evidence Scores
Set type: cellular component
Association: protein-cellular component associations from automated text-mining of biomedical literature
Measurement: association by text-mining

Genes (1011):
EPB41, ANK1, CASR, SEPTIN5, SPTB, EXOC7, EXOC2, SPTA1, SEPTIN7, SPTAN1, DMD, SLC4A1, EXOC6, PTH, DNM2, CARS1, EXOC3, RALA, ANLN, EXOC5, SEPTIN9, SEPTIN6, CAST, NPSR1, BSN,
RALB, CALM2, CALM3, CALM1, GYPE, ANK3, SPTBN1, SEPTIN11, ANK2, SEPTIN8, SEPTIN4, GPX5, GPX4, MSN, GPX1, EZR, PLS1, DMTN, CDC42, UTRN, SEPTIN2, RDX, EPB41L1, SEPTIN3, SEPTIN1,
SPTBN2, SOD2, TPM1, EPB41L2, ADD2, CAPZA1, CAT, CASP3, SYNE1, CTBP2, ADD1, VCL, SPTBN4, SRC, SEPTIN12, PLEK, EXOC6B, GYPC, SEPTIN14, PTHLH, FMN1, SEPTIN10, CAPN2, GPRC6A, SYN1,
CSN1S1, DNAH8, MACF1, ACTN2, RHOQ, PFN2, MAP2, PFN4, NFASC, PHF20, HSF4, TMOD1, MAP4, NUMB, EPB42, PFN1, NIM1K, EXOC4, SEPTIN7P2, DAG1, ACTG1, ERC1, G6PD, ACTN4, IQGAP1,
ACKR5, KALRN, GSR, MARCKS, MCF2, RALBP1, CACNA1F, VDR, TUBA1A, WAS, MAPT, CTTN, UNC13A, FLNA, LIF, RAC3, ACTN1, RAC1, SPTBN5, PCLO, ARHGEF17, GSN, SLC4A3, CDH1, AANAT,
CALB1, RIMS1, ADD3, ALB, CDC14A, AMPH, PSTPIP1, AKT1, TOB1, MGAM, MYL12A, GAPDH, EPB41L3, ANXA2, GRM1, TJP1, NSF, MYO5A, TUBA1C, ECT2, DCTN1, SYP, INS, CDK5, CABP4,
ACTB, TTN, GRIA1, ARF6, CDC42EP5, EXOC8, GSTA3, MYLK, PARD6A, GSTA2, GSTA4, GSTA1, ACHE, CTBP1, SYNE3, NHERF1, CALB2, UNC13B, NRCAM, FYN, TMOD4, STK38, EVL, PDZD11, DST,
EXOC1, RAC2, SESTD1, ARHGEF11, IQSEC2, RCVRN, RAB8A, TRPC1, PVALB, FN1, UBC, RHAG, OTOF, ZNF224, ERC2, GRIA4, KLK4, RAB40AL, YWHAB, RPS27A, STOM, RIMS2, VPS53, ACT, POTEF,
PPFIA3, POLR2I, UBB, DSP, MYO7A, NGF, F2, GAS2, PLEKHG3, PXN, NPTXR, VPS52, ACTR2, PTPA, FSCN1, EXOC3L1, HBE1, IAPP, PTPN18, PPFIA1, CPLX3, CAMSAP1, TRPC4, LNPK, PDLIM3,
ZNF251, TRIP10, EFHC2, INA, ARHGDIA, PAM, CAPNS1, RAB11A, PLA2G1B, ARHGAP44, ANTXR1, EPB41L4B, ZNF333, GNG13, MPP2, ELP1, STIM1, MYO1C, TUBA3C, TUBA3D, LPAR5, FCHSD1, EMD, AHNAK, CRB1,
MAP1B, KIF3A, RALGAPA2, RAP2B, EXOC3L2, RHBG, PLCD1, SAR1A, TRPM1, ARF3, POU3F4, L1CAM, FLOT2, RAB1B, ALPG, ALPL, ALPP, CALCA, TJP2, GNAQ, ATP11A, NUMA1, NEXN, PCDH15, PKLR,
NOS3, NF2, ASPA, CD248, TF, RHO, PPL, PRDX2, ARPC2, MAPK14, PTBP3, PLEKHH2, IPCEF1, SLC26A8, PRKAG1, KAZN, EGFR, KNCN, SPNS1, PSORS1C2, VASP, FUS, MMP20, FGF23, TNNT1,
ANXA1, ITGA2, MSMP, RETREG1, GFAP, JUP, LST1, FLNC, SERGEF, CARS2, CNOT8, RNF19A, GPR179, RACGAP1, CD44, SUMO1, LDB3, ATP2B2, SULT2B1, ARHGEF18, HSPA4, GRIN2B, COPG1, ARPC3, STAU1,
DAND5, AMBN, CHURC1, PLK1, HTRA3, MYLK3, ASMT, LEFTY1, CPLX4, COG4, KANK1, PYM1, AMELX, SGCA, BCAM, GAST, POTEI, CDC42EP2, TMEM33, CTNND1, STX4, GNA11, PRX, FBXW7, CA2,
LMNA, C6orf15, CCP110, EPB41L5, PKM, CYP27B1, STX1A, SORBS3, GPR84, KCNA2, LIN7C, RALGDS, FANCA, FTL, FTH1, CYP26B1, ENAM, KIF14, PROZ, TMOD3, CXADR, MYH1, CPAMD8, CALD1, TRIM9,
MPO, ARHGEF1, DECR1, GRIN2A, STC1, SPAG9, SH3PXD2A, ARHGAP1, ICAM4, COBL, CASP9, EFHC1, ELANE, CDK1, DYRK1A, MYO6, TULP1, HBB, WASL, PYHIN1, KCNJ16, MYADM, ENO2, AQP1, ATM,
ACTG2, CTNNB1, DPYSL2, STXBP1, ARL14, CHGA, AQP2, GLDN, GIMAP2, SH3BP5, FLOT1, APOC2, KIF13B, KL, BAX, CAV1, KCNJ10, CNTNAP1, SLC25A16, DLG1, PHF6, TRPC6, SLC1A6, LANCL1, OSBP,
SFTPA1, JMY, LDHD, PKDCC, GUCA1B, PIGN, GNA15, RGS11, FFAR4, LNP1, STX3, FRMD3, SFTPA2, PCDH19, SSH3, LEFTY2, PCNA, HAND2, CDH2, EPS15, CLASP1, TFRC, ACTA2, CHFR, IQSEC3,
LIN52, RGS4, VAV1, NCAM1, ARHGAP5, ANKRD26, CHKA, TTLL9, MAST4, MAPRE1, CEP135, WIPF1, VPS11, TRMT1, WNT8A, TTLL1, GPR176, BOLL, PCNT, FCHSD2, TTL, ANO5, MYO1H, SPIRE1, SIVA1,
KIF21A, USP4, MAP7, LYN, DIAPH2, DNMBP, ATN1, DCTN2, WDR1, WNT5A, PTS, TXNL1, MYO1B, SSPN, IDO1, KYNU, NHERF2, SCN1A, NCKAP1L, PSMD8, THAP3, SUPT16H, TOX, ARX, ARVCF,
EPB41L4A, SGCG, CNTLN, KIF11, MAGI2, DIAPH3, CHL1, PIP5K1C, NAT2, XK, ACKR1, NDEL1, ACMSD, ARG2, MCF2L, KCNA1, GBP1, CTSA, SLC8A3, SNX9, SEC63, PKP4, AGAP2, EIF2S1, RPS6KB2,
USP9X, ORAI1, MOB2, BCAP31, FOXP4, SEC16B, TUBB, CAMK2G, LIN9, FMNL1, SCN10A, CCNA2, NOTCH1, REEP5, FBLIM1, NIN, GCDH, AMELY, CYCS, CYP1A2, BORA, SHROOM3, KLHL2, AMFR, FZD8,
ZYX, RD3, RFLNB, TPX2, FSCN3, REG1B, SRPX2, ALDH5A1, WHAMM, DNAJC5, VILL, GEN1, GNAO1, FSCN2, ALOX5AP, OSBPL3, CNTROB, HAAO, ATL1, STIM2, RTN4, ZBTB48, MC2R, SHD, REEP1,
EMX2, CRYM, CCNB1, EGLN1, EMX1, SUGP1, PPBPP1, SEC16A, CLIP1, POMC, DGAT2L6, SYBU, NR1I2, ESPN, PPP3R1, FCHO1, PLXNB3, GSTZ1, ING3, ARHGAP24, TBR1, WIPF3, NR2F6, PTBP1, MYO1F,
LRBA, CADM1, LANCL2, PAFAH1B1, PLEK2, PPP1R12A, TRPC5, LAMA2, FANCC, FBP1, CCT7, BET1, SMUG1, NPFF, CDC42EP3, SEMA5A, TMEM53, SLC25A22, OAF, SOCS4, ANXA6, SCN8A, CLMN, NSMCE2, SH3GL1,
RTN1, VIL1, GOLPH3, PTPN13, PAICS, RMND5A, COX7B, ZFYVE1, CDC42EP4, KMO, ARHGAP4, CAPN10, CD47, MGAT4C, FOXP1, TIPE2, LRFN3, RAB10, TEX14, AFM, TMOD2, HOPX, NLRP1, HS3ST1, SLC9A1,
HAL, LMAN1, EVPL, CYP1B1, AIFM1, TADA3, NMUR2, PLEKHG4, PLEC, DNAJB13, SIRT7, SLC4A10, MST1, SIRT4, DBH, TSPAN2, SIRT5, CADM4, TFG, SLC25A28, OCM, EEF1A1P6, SOCS7, CD79A, ITGA3,
NEFL, PTGS1, OCM2, C1QTNF5, AAK1, CLPP, MLLT6, EPAS1, SIRT6, STXBP4, IMPA1, RGL2, GRIP2, SIRT1, ADAM2, TBL1X, SLC5A8, MYO15A, GUK1, PEX3, SHB, NEDD4L, ITSN1, TENT4A, HPCAL1,
EVC2, TMEM11, ESRP1, STK38L, TNS3, MLLT3, ARFGEF2, IL31RA, SIRT2, USP33, TIPARP, AIM2, GLE1, HPGDS, CEP131, KYAT1, TNFAIP2, TBL1Y, GNRH1, APC, CHMP4B, IMMT, STX5, ALX1, PLS3,
RHEB, IQSEC1, GRIA3, VEZF1, CAPZB, SEC24B, STK11, DERL1, OSTC, SIRT3, CA3, CD247, MARK1, IL2RG, MEN1, TBXAS1, B4GALT6, ENTPD5, FZD1, CHMP4A, TAGLN, BRSK1, GAK, WEE1, DNAJC6,
EVI5, MAGEE1, RPS19BP1, GABRD, TDO2, UROS, LRSAM1, RBP3, MAP4K1, CDR1, GPANK1, KIDINS220, HIP1R, WWC1, AMBRA1, CNOT2, PRL, PLEKHG6, WIPF2, CABP2, SULT1A1, RAB24, CSK, NPY, PI4K2A,
CENPE, MAPKAPK2, CDH23, CFL1, KDELR1, LIFR, VPS8, RBFOX3, IMMP1L, AVPR2, NFAT5, MDH2, LRRC4, MDH1, PDXK, AFF1, PDP2, FEZF1, TJP3, B3GAT2, VPS54, SEC13, NCR3, PIK3CB, SUMO3,
KCNJ12, CANX, PON1, CAMKK2, VPS41, IL15, CCL21, MYO1E, DNAAF10, SST, SLC25A26, VAMP1, SUMO2, SNRNP40, RPL30, SLC25A3, PMM2, FEZF2, CPOX, RASGRF1, FGFR3, MINK1, UBA2, VSX2, TRPV5,
APEH, GRM7, POU4F1, BIN1, NYX, FFAR2, CSF2RA, GPR119, TNF, NTNG2, SRR, SYNJ1, ERCC2, GRM6, IRAK1, TRPV4, ACIN1, RHOD, RELN, ARHGAP18, SEM1, CGN, BIRC5, OPLAH, STARD13,
HSF1, AP1M1, TUFT1, GGT1, EXOSC8, STAMBP, SNW1, GIN1, DNM1, EIF2AK4, GCM2, LNX1, GARS1, SLC28A1, RAN, FOXP2, MYH2, SEC24D, MYOF, MARCHF7, SLC17A7, MTMR2, SP6, MYO1G, HMGCL,
SLC6A1, ODF2, ULK1, BGLAP, TH, MYO9B, LRG1, IVL, IFT20, PRKCD, FBL, MYO1A, SCG2, PKD2, IRF6, XYLT1, KRT4, CS, CCL4, PRKD1, PIK3C3, RBPJ, BDNF, PRKN, ROCK2,
PRLR, FKBP1A, GRIA2, KMT2E, NTSR1, LIAS, ARFGAP3, SSNA1, LBR, TGOLN2, KIRREL2, NGEF, GGA2, TRIM37, GRIK4, NECTIN1, RGN, SLC26A4, KRT36, GPI, DCT, RTKN, RACK1, PTPN3, PAH,
CDK5R1, NOX1, SAG, BECN1, VPS29, CCL13, ARF4, GFER, SPP1, CAPN1, GDA, DBN1, PTPRD, SLC1A3, NRAS, PLCG1, STX16, EPHB3, S1PR4, RAB25, IARS1, SAA1, CLDN14, AP1M2, PTPN12,
MNX1, CRP, HBG1, EIF4EBP1, CLIC4, BASP1, ZP3, VCP, MYH9, SLC8A1, CASP6, HAS1, SKP1, LTC4S, SLC40A1, DCX, NTRK1, MIF, RAI14, HMOX1, HLA-DMA, SNCAIP, METAP1, GSTM2, STX7,
CD14, STXBP3, TENM2, EFNA5, NLRP3, KEL, CYP24A1, APCS, EPHA4, MTOR, OCLN, DCTN4, MPIG6B, CNTN1, TRPM5, EPO, PDLIM1, FBLL1, SNN, CASP8, ARL6IP4, DBNL, FLT3, YBX1, ERCC4,
NEFM, CDC5L, F12, ARHGEF2, LCP1, RIPK4, ARR3, SVIL, ARHGAP9, ATR, PNPO

Gene set: cell cortex part
Any constituent part of the cell cortex, the region of a cell that lies just beneath the plasma membrane and often, but not always, contains a network of actin filaments and associated proteins. (Gene Ontology, GO_0044448)
